Phenotype: embryonic pectoral fin morphogenesis
Species: Danio rerio
Database: ZFIN single-gene phenotypes, by affected structure or process
Description: The process, occurring in the embryo, by which the anatomical structures of the pectoral fin are generated and organized. Pectoral fins are bilaterally paired fins mounted laterally and located behind the gill covers of fish. These fins are used for lateral mobility and propulsion.
Identifier: GO:0035118
Parent terms: is a embryonic appendage morphogenesis; is a pectoral fin morphogenesis
Aspect: biological process

Genes whose perturbation gives this phenotype (10):
- aldh1a2 (aldehyde dehydrogenase 1 family, member A2): (decreased process quality) aldh1a2<i26/i26> ZDB-PUB-011002-4
- bbs1 (Bardet-Biedl syndrome 1): (disrupted) WT + MO2-bbs1 ZDB-PUB-080408-14
- bbs7 (Bardet-Biedl syndrome 7): (disrupted) WT + MO1-bbs7 ZDB-PUB-080408-14
- crbn (cereblon): (process quality) WT + MO1-crbn ZDB-PUB-100317-2
- cul4a (cullin 4A): (process quality) WT + MO1-cul4a ZDB-PUB-100317-2
- fibinb (fin bud initiation factor b): (arrested) WT + MO2-fibinb ZDB-PUB-070122-9; (arrested) WT + MO1-fibinb ZDB-PUB-070122-9
- med14 (mediator complex subunit 14): (decreased process quality) WT + MO1-med14 ZDB-PUB-150317-4; (decreased process quality) med14<s231/s231> ZDB-PUB-150317-4
- mir27a (microRNA 27a): (decreased process quality) AB + MO2-mir27a ZDB-PUB-170621-12
- pi4kaa (phosphatidylinositol 4-kinase, catalytic, alpha a): (process quality) WT + MO1-pi4kaa ZDB-PUB-091120-17
- rerea (arginine-glutamic acid dipeptide (RE) repeats a): (arrested) rerea<tb210/tb210> ZDB-PUB-070629-17
